# TREX1-related type 1 interferonopathy

Organism: Homo sapiens
Source: GenCC gene-disease validity submissions

Genes (1):
- TREX1 (three prime repair exonuclease 1): definitive (autosomal recessive, ClinGen) PMID:15254239 PMID:16845398; definitive (autosomal dominant, ClinGen) PMID:17660818 PMID:19442247

Identifier: MONDO:0700256
